Organism: Rattus norvegicus
Source: Reactome, Enrichment Map gene sets
Note: members projected from human orthologs

Genes (8):
Jak1, Stat3, Stat1, Jak3, Stat5a, Il9r, Il9, Stat5b

Pathway: Interleukin-9 signaling
Identifier: R-RNO-8985947.1
